# transaldolase activity

Organism: Caenorhabditis elegans
Source: Gene Ontology annotations
Aspect: molecular function
Evidence codes: IBA biological aspect of ancestor; IEA electronic annotation

Catalysis of the reaction: sedoheptulose 7-phosphate + D-glyceraldehyde 3-phosphate = D-erythrose 4-phosphate + D-fructose 6-phosphate.

Genes annotated directly (1):
- tald-1 (Transaldolase): enables, IEA; IBA

Identifier: GO:0004801
Synonyms: sedoheptulose-7-phosphate:D-glyceraldehyde-3-phosphate glyceronetransferase activity
Parent terms: is a transketolase or transaldolase activity
